microRNA set: LRRK2
Species: Homo sapiens
Database: miEAA, miRTarBase mature

microRNAs (4):
hsa-miR-205-5p hsa-miR-582-5p hsa-miR-582-3p hsa-miR-335-5p
